Organism: Homo sapiens
Source: miEAA, NPInter precursor

microRNAs (1):
hsa-mir-1296

microRNA set: TBC1D25
